Disease: mucopolysaccharidosis X
Species: Xenopus laevis
Database: Alliance of Genome Resources disease annotations
Description: A mucopolysaccharidos characterized by childhood-onset disorder associated with disproportionate short-trunk short stature and skeletal, cardiac, and ophthalmologic abnormalities that has material basis in homozygous or compound heterozygous mutation in the ARSK gene, which encodes arylsulfatase K, on chromosome 5q15.
Identifier: DOID:0061128
Synonyms: ARSK deficiency; ARSK-RELATED CONDITION; arylsulfatase K deficiency; MPS10; MSP type X; mucopolysaccharidosis due to ARSK deficiency
Parent terms: is a mucopolysaccharidosis
Evidence codes: IEA electronic annotation

Associated genes (1):
- arsk.L (arylsulfatase family member K L homeolog): implicated via orthology, IEA based on ARSK (Hsa)
